# JmjC hydroxylases

Organism: Homo sapiens
Source: HGNC gene groups

The protein products of these genes catalyze the oxidation of proteins (for TYW5 a tRNA) to stable hydroxylated products. JmjC hydroxylases in general appear to have more open binding sites than the KDMs and bind their target residues primarily through main and side chain hydrogen bonds, rather than the principally hydrophobic interactions used by KDMs. References: PMID:27309310, PMID:24814345.

Members (3):
- HIF1AN (hypoxia inducible factor 1 subunit alpha inhibitor)
- JMJD4 (jumonji domain containing 4)
- TYW5 (tRNA-yW synthesizing protein 5)

Identifier: HGNC group 1346
Parent terms: subgroup of Iron (II) and 2-oxoglutarate dependent oxygenases
